Gene list: Cystic lymphangioma
Species: Homo sapiens
Database: Enrichr library Jensen DISEASES
Set type: genes associated with a disease
Resource: http://diseases.jensenlab.org/

Genes (12):
AFP, CHRNA1, CHRND, CHRNG, CLIC2, DOK7, DSCAM, EIF3M, FLVCR2, HIRA, NODAL, RAPSN
